GO term: lipid ubiquitination
Species: Mus musculus
Database: Gene Ontology annotations
Description: The process in which one or more ubiquitin groups are added to a lipid.
Identifier: GO:0120323
Parent terms: is a lipid modification by small protein conjugation
Aspect: biological process
Evidence codes: IEA electronic annotation; IMP mutant phenotype; ISO sequence orthology

Genes annotated directly (1):
- Rnf213 (ring finger protein 213): involved in, IMP PMID:34012115; IEA; ISO
